# Juvenile rheumatoid arthritis

Organism: Homo sapiens
Source: DisGeNET, all sources
Class: Disease or Syndrome

Score 0.1 to 0.3 (4):
HLA-DRB1, IL6, TNF, RBM45

Score below 0.1, mostly text-mined (179):
HLA-A, PTPN22, HLA-DPB1, CCR5, HLA-DQA1, IL1A, IFNG, IL1B, IL4, IL10, S100A12, NDEL1, IL2, IL17A, IL18, MBL2, SLC11A1, STAT4, VDR, DEK, FOXP3, VTCN1, FCRL3, MIR146A, CCR4,
CRP, CSF2, FLNB, CXCR3, HLA-C, HLA-DQB1, HSPD1, IL2RA, CXCL10, IRF5, ISG20, LTA, MEFV, MIF, PSMB9, CCL2, TRBV20OR9-2, TRAF1, VEGFA, USO1, NXF1, NLRP1, SEC14L2, NLRP3, LACC1,
IL23R, ADA, ADRB2, ANGPT1, ANXA11, FAS, ARR3, C2, CALCR, CASR, CAT, CD14, ENTPD1, LRBA, CCR7, COMP, CRYGD, CSF3, CTLA4, CXADR, ACE, ATN1, ENG, ESR1, FBN1,
GATA3, GH1, GHR, GSTM1, GSTP1, GSTT1, HLA-B, HLA-DMA, HLA-DMB, HLA-DRB3, HLA-DRB5, HLA-G, HMGB1, HMGB2, HMGN2, HMOX1, HYAL1, IGF1, IGHG3, IL1RN, IL6R, IL6ST, IL7R, CXCL8, IL13,
IL15, IRAK1, IRF1, ITPA, AFF3, LEP, LPP, MECP2, CIITA, MMP1, MTHFR, NFKBIA, NGF, NT5E, TNFRSF11B, ABCB1, PRKAR1A, PSMB8, PTPN2, PTX3, RBP3, S100A1, S100B, SAA1, SAG,
CCL5, CCL17, CCL20, CCL22, SELE, SELP, SPG7, SPP1, TAP1, TAPBP, TGFB1, TLR4, TNFRSF1B, TP53, VIL1, VIM, CXCR4, CDR3, DGKZ, ABCC3, CCN6, SH2D2A, IL32, HDAC9, NR1I3,
NAMPT, TRIM13, HMGB1P5, POSTN, CXCR6, CD226, BTG3, CARD8, CLEC16A, PADI4, IL37, LINC00328, HSPA14, ERAP1, TREM1, ZMIZ1, CXCL16, IL21, DCLRE1C, NAA25, TLR10, IL33, HT, PYDC1, SUMO4,
MIR149, MIR196A2, MIR21, CXADRP1

UMLS: C3714757
